variegate porphyria, childhood-onset
Homo sapiens, GenCC gene-disease validity submissions

Identifier: MONDO:0957577

Genes (1):
- PPOX (protoporphyrinogen oxidase): strong (autosomal recessive, PanelApp Australia) PMID:9811936 PMID:11286631
